# mitotic spindle pole body insertion into the nuclear envelope

Organism: Candida dubliniensis CD36
Source: Gene Ontology annotations
Aspect: biological process
Evidence codes: IEA electronic annotation

A process in which the duplicated mitotic spindle pole body is inserted into a fenestra which opens in the nuclear envelope in early mitosis, and is subsequently tethered to the membrane.

Genes annotated directly (1):
- CD36_03960 (nucleoporin): acts upstream of or within, IEA

Identifier: GO:0140480
Synonyms: establishment of spindle pole body localisation in nuclear envelope; establishment of spindle pole body localization in nuclear envelope; establishment of spindle pole body localization to nuclear envelope
Parent terms: is a mitotic spindle pole body localization
